# cellular response to pH

Organism: Bos taurus
Source: Gene Ontology annotations
Aspect: biological process
Evidence codes: IBA biological aspect of ancestor; IEA electronic annotation; ISS sequence or structural similarity

Any process that results in a change in state or activity of a cell (in terms of movement, secretion, enzyme production, gene expression, etc.) as a result of a pH stimulus. pH is a measure of the acidity or basicity of an aqueous solution.

Genes annotated directly (3):
- GPLD1 (glycosylphosphatidylinositol specific phospholipase D1): involved in, IEA; ISS
- GPR68 (G protein-coupled receptor 68): involved in, IBA
- HYAL1 (hyaluronidase 1): involved in, IEA; ISS

Genes annotated directly: involved in, IEA (4):
HVCN1 KCNK18 MCOLN1 GJA1

Further genes annotated to more specific terms (12):
INSRR, GNAQ, KCNK4, SCNN1B, SCNN1A, TRPV1, KCNK9, RAB11B, CHP1, GPR4, SLC9A1, KCNK3

Identifier: GO:0071467
Parent terms: is a response to pH; is a cellular response to abiotic stimulus
Child terms with annotated genes: cellular response to acidic pH (12); cellular response to alkaline pH (1)
